# TACC3

Organism: Homo sapiens
Source: miEAA, NPInter mature

microRNAs (23):
hsa-miR-1324, hsa-miR-149-3p, hsa-miR-1908-5p, hsa-miR-1909-3p, hsa-miR-193b-3p, hsa-miR-214-3p, hsa-miR-2277-3p, hsa-miR-3123, hsa-miR-3133, hsa-miR-3180-3p, hsa-miR-3196, hsa-miR-324-3p, hsa-miR-382-3p, hsa-miR-425-3p, hsa-miR-4328, hsa-miR-502-3p, hsa-miR-532-3p, hsa-miR-561-3p, hsa-miR-663a, hsa-miR-7-2-3p, hsa-miR-744-3p, hsa-miR-761, hsa-miR-769-3p
